Disease: muscular disease
Species: Mus musculus
Database: Rat Genome Database disease ontology annotations
Description: A musculoskeletal system disease that affects the muscles.
Identifier: DOID:0080000
Synonyms: muscle disorder; muscle disorders; muscular diseases
Parent terms: is a musculoskeletal system disease; is a neuromuscular disease
Child terms with annotated genes: Gamstorp-Wohlfart syndrome (1); Chanarin-Dorfman syndrome (2); glycogen storage disease X (1); very long chain acyl-CoA dehydrogenase deficiency (2); Carey-Fineman-Ziter syndrome (2); Marinesco-Sjogren syndrome (2); Ehlers-Danlos syndrome kyphoscoliotic type 2 (1); arthrogryposis multiplex congenita (119); Uruguay faciocardiomusculoskeletal syndrome (1); familial periodic paralysis (8); diaphragm disease (157); systemic primary carnitine deficiency disease (3); myofascial pain syndrome (3); myotonic disease (12); fibromyalgia (18); muscle tissue disease (830); compartment syndrome (2); chronic fatigue syndrome (14); Muscle Cramp (6); Rhabdomyolysis (34); Muscle Rigidity (22); Erythrocyte Lactate Transporter Defect (1); Mitochondrial DNA Depletion Syndrome, Myopathic Form (1); Peripheral Neuropathy, Myopathy, Hoarseness, and Hearing Loss (1); Myalgia (44); Skeletal Muscle Reperfusion Injury (3); Axial Myopathy, Late-Onset (5); Vacuolar Myopathy (4); Musculoskeletal Pain (49); Muscle Weakness (217); Erythrocyte Amp Deaminase Deficiency (1); Craniomandibular Disorders (27); Myopathy with Lactic Acidosis, Hereditary (1); Contracture (53); Singleton Merten Syndrome (2); Muscle Spasticity (232); Late-Onset Carnitine Palmitoyltransferase II Deficiency (1); Congenital Myopathy with Neuropathy and Deafness (1); Skeletal Muscle Injuries (6); tendinitis (8); eosinophilia-myalgia syndrome (2)
Further genes annotated only to more specific terms: 1323
Evidence codes: IDA direct assay; ISO sequence orthology

Genes annotated directly (35):
- Ctsb (cathepsin B): ISO from CTD PMID:7099197
- Rapsn (receptor-associated protein of the synapse): ISO from CTD PMID:9668287
- Tnni2 (troponin I, skeletal, fast 2): ISO from CTD PMID:19628585
- Arg1 (arginase, liver): ISO from CTD PMID:21239484
- Crppa (CDP-L-ribitol pyrophosphorylase A): ISO from CTD PMID:22522421
- Smad4 (SMAD family member 4): ISO from CTD PMID:22158539
- Xdh (xanthine dehydrogenase): treatment, ISO PMID:9789800
- Sox6 (SRY (sex determining region Y)-box 6): IDA PMID:10760285
- Prkcd (protein kinase C, delta): ISO PMID:9458880
- Maoa (monoamine oxidase A): ISO from CTD PMID:15946989
- Ttn (titin): ISO from CTD PMID:15802564
- Htr3b (5-hydroxytryptamine (serotonin) receptor 3B): ISO from CTD PMID:17600820
- Clu (clusterin): ISO PMID:15912881
- Cpt2 (carnitine palmitoyltransferase 2): ISO PMID:10873395; ISO from CTD PMID:18380285
- Tgfb1 (transforming growth factor, beta 1): ISO from CTD PMID:21152098
- Tubg1 (tubulin, gamma 1): ISO PMID:15912881
- Hmgcr (3-hydroxy-3-methylglutaryl-Coenzyme A reductase): ISO PMID:21360500; ISO from CTD PMID:23953224
- Gfpt1 (glutamine fructose-6-phosphate transaminase 1): ISO from CTD PMID:29905857
- Ins2 (insulin II): ISO from CTD PMID:496411
- Il1b (interleukin 1 beta): ISO from CTD PMID:9184656
- Ampd1 (adenosine monophosphate deaminase 1): ISO from CTD PMID:11102975
- Slco1b2 (solute carrier organic anion transporter family, member 1b2): ISO from CTD PMID:15681900
- Alb (albumin): ISO from CTD PMID:4126124
- Megf10 (multiple EGF-like-domains 10): ISO from CTD PMID:22101682
- Fabp3 (fatty acid binding protein 3, muscle and heart): ISO from CTD PMID:18308699
- Lpl (lipoprotein lipase): ISO PMID:7635990
- Hint1 (histidine triad nucleotide binding protein 1): ISO from CTD PMID:22961002
- mt-Rnr1 (12S rRNA, mitochondrial): ISO from CTD PMID:12031626
- Pygm (muscle glycogen phosphorylase): ISO from CTD PMID:18380285
- Itga7 (integrin alpha 7): ISO PMID:9590299
- Csf3 (colony stimulating factor 3 (granulocyte)): ISO from CTD PMID:7543699
- Ppara (peroxisome proliferator activated receptor alpha): ISO from CTD PMID:19683050
- Eif2ak4 (eukaryotic translation initiation factor 2 alpha kinase 4): ISO from CTD PMID:21239484
- Htr7 (5-hydroxytryptamine (serotonin) receptor 7): ISO from CTD PMID:17600820
- Micu1 (mitochondrial calcium uptake 1): ISO from CTD PMID:24336167

Genes annotated directly: ISO from ClinVar (4):
Ano5, Col6a3, Lama2, Ryr1
